# ZSCAN26 (zinc finger and SCAN domain containing 26)

Organism: Homo sapiens
Source: ChEA3 tissue library, osteoblast
Content: genes co-expressed with the factor in samples of this tissue

Co-expressed genes (300):
ZFP90, IFT80, EIF4A2, CFAP70, DRC11, ZNF540, SLC35A1, ZNF667, RABL2A, PPWD1, AMZ2P1, RBL2, ZNF630, PARP6, AMACR, WDR48, ZNF248, CARF, TSNAXIP1, BBS2, CEPT1, RNPC3, ZNF84, GPBP1, ZNF10,
TPTE2P5, CEP68, SESN3, SUPT7L, PCDH12, RRM2B, CEP95, ZFP62, CEP126, TSLIG2, GAB1, SH3YL1, UHRF2, RANP4, RALGPS1, EFCAB7, TUBE1, ZCWPW1, ZNF204P, C18orf32, DHX40, ABCA3, ANKRA2, GTF2I, VAMP4,
ERMARD, ZNF181, RTN3, DYNC2LI1, AMT, SAXO4, MTERF4, CAMK1D, ZNF577, TDRD6, ARHGEF37, SPIN3, ZNF701, SLC25A27, ZNF875, POLI, INSIG2, ZNF83, ZMAT3, ZNF404, SETD6, POLR1HASP, B4GAT1, OVGP1, MTFR1L,
ZFP14, DMTF1, TXNIP, ZNF302, METTL14, ZNF585A, UBXN4, RRN3P1, TTC14, SERPINI1, RWDD2A, SETD4, LRRC27, SLC25A36, RCOR3, IGFBP5, TP53INP1, HSPA4L, KIAA0753, AMY2B, IFITM10, DPY19L4, POLG2, PAN2, THOC1,
CD27, LRRN4CL, ANKZF1, NAPEPLD, TMEM59, FGF7, POGZ, ZNF501, DGKA, RCBTB2, ZNF461, CH17-258A22.4, RHOF, NHLRC3, EIF2D, RBM39, DCAF8, CCPG1, BIVM, RHPN1, NBPF12, LANCL1, PNISR, SEC31B, ZKSCAN7,
NEIL1, BDH2, PRMT2, SLC23A3, ZFP2, SH3BP5, ZNF224, RBM5, CSAD, FAM13C, COL11A2, ZNF251, ABCA8, FEZ1, COL8A2, ICE2, TAPT1, RP4-800G7.2, CMYA5, KLHDC2, GTF2IRD2B, ZNF334, ZBTB48, ORMDL1, ZNF337,
TTBK2, PCMTD1, RP11-295P9.13, ZNF420, GINM1, ZNF197, PEX1, WDSUB1, RP11-49C9.2, TRIM22, OGT, AFTPH, HIBCH, HERC2P2, DISP1, PPP1R3C, ACAD11, KLHDC9, GOLGA6L5P, ZNF133, MINDY1, AF011889.5, BBS1, ZBTB26, ANAPC4,
AKAP10, CATSPERE, RP11-848P1.9, SCAND2P, RNF130, NPIPB9, EFHC1, CCNI, TMEM67, RGS11, GOLGA8N, FOS, PLCD4, ABCC5, PPOX, NEK9, NAALADL2, ADAMTS10, BMI1, ANKHD1, TIA1, RP11-949J7.8, PREPL, COLQ, RP11-632K20.7,
WDR27, RABL2B, ARID4A, SGSM2, STAG3L5P, RCHY1, TCN2, NANOS1, DDX17, APBB3, ZNF662, PJVK, N4BP2L2, GPR20, KLHDC1, LEPR, ADD3, ZNF226, ZKSCAN8P1, LTA4H, ELMOD3, PLAG1, MIMS2, IQSEC1, KBTBD3,
ZNF33A, FOXC1, RNF103, TAS2R4, PGAP1, RPL5P30, TCTN1, S100PBP, CCDC39, PPIEL, ANXA9, TRABD2B, TLCD5, DCUN1D2, DENND6B, CFAP44, DEGS2, ZFP3, RP11-517P14.7, SAXO6, ADCY2, DTWD1, NEO1, MTMR11, SLITRK6,
SRSF11, CEP44, KLF8, COQ8B, SNRNP48, RNF170, RFX3, PTCD2, SEPSECS, ADAMTS13, ADAM17, ZNF397, PCDHB13, GSTA4, LRRC37BP1, MPPE1, HDAC6, SYT11, MAB21L2, ZNF227, IFNAR1, NCBP3, INHCAP, GASK1A, TBC1D3P5,
CREBL2, ALDH3A2, ABI2, CTD-2623N2.3, RP11-814E24.3, ARL14EP, FHL2, VWA5A, TTC17, CCDC80, RBM26, ZNF721, NAB1, RP11-146E23.2, FGFR1OP2, OGA, SERAC1, PCDHB14, RP11-33O4.2, LZTFL1, PCMTD2, SPATA18, POLN, BMS1P1, TTLL3
